GO term: polyphosphate kinase activity
Species: Aspergillus nidulans FGSC A4
Database: Gene Ontology annotations
Description: Catalysis of the reaction: ATP + phosphate(n) = ADP + phosphate(n+1).
Identifier: GO:0008976
Synonyms: polyphosphate polymerase activity
Parent terms: is a kinase activity; is a phosphotransferase activity, phosphate group as acceptor
Aspect: molecular function
Evidence codes: IBA biological aspect of ancestor

Genes annotated directly (1):
- ANIA_10637 (SPX domain protein): enables, IBA
